Organism: Rattus norvegicus
Source: Rat Genome Database disease ontology annotations
Evidence codes: ISO sequence orthology

Genes annotated directly (5):
- Cep290 (centrosomal protein 290): ISO from ClinVar PMID:16199547
- Pomt2 (protein-O-mannosyltransferase 2): ISO from ClinVar PMID:17576681
- Lama1 (laminin subunit alpha 1): ISO from ClinVar PMID:25105227
- Pkd2 (polycystin 2, transient receptor potential cation channel): ISO from ClinVar
- Gli2 (GLI family zinc finger 2): ISO from CTD; ISO from OMIM; ISO from ClinVar PMID:10725236

Disease: holoprosencephaly 9
A holoprosencephaly that has material basis in heterozygous mutation in the GLI2 gene on chromosome 2q14.
Identifier: DOID:0110873
Synonyms: HOLOPROSENCEPHALY WITH MICROPHTHALMIA AND FIRST BRANCHIAL ARCH ANOMALIES; HPE9; Pituitary Anomalies with Holoprosencephaly-Like Features
Parent terms: is a autosomal dominant disease; is a polydactyly; is a holoprosencephaly; is a hypopituitarism
